PERP (Homo sapiens): relations recorded in curated interaction databases

PERP interacts with ABHD16A (IntAct/BioGRID) [PMID 32296183]; DCAF13 (BioGRID) [PMID 35178836]; DDB1 (BioGRID) [PMID 35178836]; GFAP (IntAct) [PMID 32814053]; GRN (IntAct) [PMID 32814053]; HNF4A (BIND) [PMID 14988562]; HSPB1 (IntAct) [PMID 32814053]; JPH3 (IntAct) [PMID 32814053]; KIF1B (IntAct) [PMID 32814053]; MAL (IntAct/BioGRID) [PMID 32296183]; TRIM25 (BioGRID) [PMID 29117863]; WFS1 (IntAct) [PMID 32814053].